transcription corepressor activity
Gallus gallus, Gene Ontology annotations

A transcription coregulator activity that represses or decreases the transcription of specific gene sets via binding to a DNA-binding transcription factor at a specific genomic locus, either on its own or as part of a complex. Corepressors often act by altering chromatin structure and modifications. For example, one class of transcription corepressors modifies chromatin structure through covalent modification of histones. A second class remodels the conformation of chromatin in an ATP-dependent fashion. A third class modulates interactions of DNA-bound DNA-binding transcription factors with other transcription coregulators.

Identifier: GO:0003714
Synonyms: transcription co-repressor activity
Parent terms: is a transcription coregulator activity
Aspect: molecular function
Evidence codes: IBA biological aspect of ancestor; IDA direct assay; IEA electronic annotation; IMP mutant phenotype; ISS sequence or structural similarity

Genes annotated directly (7):
- CCND1 (cyclin D1): enables, ISS
- EN2 (engrailed homeobox 2): enables, IDA PMID:12642491
- HDAC9 (histone deacetylase 9): enables, ISS
- MED1 (mediator complex subunit 1): enables, ISS; IEA
- HDAC3 (histone deacetylase 3): enables, IMP (part of skeletal muscle tissue) PMID:19604314; IEA; ISS
- CBFA2T3 (CBFA2/RUNX1 translocation partner 3): enables, IEA; IBA; ISS
- HIPK2 (homeodomain interacting protein kinase 2): enables, ISS; IBA; IEA

Genes annotated directly: enables, IBA (29):
- A0A8V0YVC0
- A0A8V0ZF08
- A0A8V0ZUP5
- BCORL1 (BCL6 corepressor like 1)
- CABIN1 (calcineurin binding protein 1)
- CASP8AP2 (caspase 8 associated protein 2)
- CDYL (chromodomain Y-like)
- CDYL2 (chromodomain Y-like 2)
- ID2 (inhibitor of DNA binding 2, HLH protein)
- ID3 (inhibitor of DNA binding 3, HLH protein)
- IRF2BPL (interferon regulatory factor 2 binding protein like)
- KCTD15 (potassium channel tetramerization domain containing 15)
- LOC100857637 (transducin-like enhancer protein 1-like)
- LOC100858505 (transducin-like enhancer protein 2-like)
- LOC426615 (mesoderm induction early response protein 3-like)
- MIDEAS (mitotic deacetylase associated SANT domain protein)
- MIER1 (MIER1 transcriptional regulator)
- MIER2 (MIER family member 2)
- MIER3 (MIER family member 3)
- MTA2 (metastasis associated 1 family member 2)
- MTA3 (metastasis associated 1 family member 3)
- N4BP2L2 (NEDD4 binding protein 2 like 2)
- PHF24 (PHD finger protein 24)
- RCOR1 (REST corepressor 1)
- RCOR3 (REST corepressor 3)
- TOB2 (transducer of ERBB2, 2)
- TRERF1 (transcriptional regulating factor 1)
- WTIP (WT1 interacting protein)
- ZNF541 (zinc finger protein 541)

Genes annotated directly: enables, IEA (50):
SMARCA4, ANKRD1, YAF2, CTBPL, DNMT3B, HDAC1, TBL1XR1, KDM1A, GON4L, BRD7, HIF1AN, KDM5B, PIAS4, PBXIP1, ZNF451, C1QBP, PA2G4, TRIM28, LCOR, MINA, EOMES, A0A8V0YCN1, RBBP8, TBXT, PARK2,
HSBP1L1, HDAC7, CRYM, ZMYND11, JAZF1, GMNN, A0A8V0YYC6, A0A8V0XAB0, RUNX1T1, PRDM8, HSBP1, NPAT, SCAI, HNRNPU, CHD4, SNW1, ARID5A, SETD5, CNOT7, NOC2L, AES, SFMBT1, DDX54, YEATS2, CREBBP

Genes annotated directly: enables, IEA; IBA (9):
CIR1, CTBP2, CTBP1, PHF12, TBLX1, SIN3A, CBFA2T2, BEND6, SIN3B

Genes annotated directly: enables, IBA; IEA (27):
- ZMYND8 (zinc finger MYND-type containing 8)
- ATN1 (atrophin 1)
- MTA1 (metastasis associated 1)
- NRIP1 (nuclear receptor interacting protein 1)
- ZNF366 (zinc finger protein 366)
- PARP9 (poly(ADP-ribose) polymerase family member 9)
- FHL2 (four and a half LIM domains 2)
- TLE1 (transducin like enhancer of split 1)
- SIRT1 (sirtuin 1)
- BCOR (BCL6 corepressor)
- YAP1 (Yes associated protein 1)
- NCOR1 (nuclear receptor corepressor 1)
- RERE (arginine-glutamic acid dipeptide repeats)
- LMCD1 (LIM and cysteine rich domains 1)
- BASP1 (brain abundant membrane attached signal protein 1)
- LIMD1 (LIM domains containing 1)
- WWTR1 (WW domain containing transcription regulator 1)
- TLE3 (transducin like enhancer of split 3)
- ZFPM2 (zinc finger protein, FOG family member 2)
- IRF2BP2 (interferon regulatory factor 2 binding protein 2)
- MYBBP1A (MYB binding protein 1a)
- URI1 (URI1 prefoldin like chaperone)
- ZFPM1 (zinc finger protein, FOG family member 1)
- SAP30 (Sin3A associated protein 30)
- NCOR2 (nuclear receptor corepressor 2)
- NR0B2 (nuclear receptor subfamily 0 group B member 2)
- DNAJB1 (DnaJ heat shock protein family (Hsp40) member B1)
